# quorum sensing

Organism: Escherichia coli K-12
Source: Gene Ontology annotations
Aspect: biological process
Evidence codes: IBA biological aspect of ancestor; IC inferred by curator; IEA electronic annotation; IMP mutant phenotype; NAS non-traceable author statement

The cell-cell signaling process in which single-celled organisms carry out coordinated responses by monitoring their own population density, and often also that of other microbes, by producing small, diffusible, signal molecules, detecting the concentration of these molecules, and triggering a signal transduction pathway when a certain threshold is reached. Quorum sensing can occur amongst microbial communities in the environment or within host organisms.

Genes annotated directly (11):
- lsrC (Autoinducer-2 ABC transporter membrane subunit LsrC): involved in, NAS PMID:15601708
- lsrB (Autoinducer-2 ABC transporter periplasmic binding protein): involved in, NAS PMID:15601708
- mqsR (mRNA interferase toxin MqsR): involved in, IEA
- lsrK (autoinducer-2 kinase): involved in, IMP PMID:15601708; IEA
- lsrG ((4S)-4-hydroxy-5-phosphonooxypentane-2,3-dione isomerase): involved in, IC PMID:17274596
- lsrD (Autoinducer-2 ABC transporter membrane subunit LsrD): involved in, NAS PMID:15601708
- yhhT (putative transporter YhhT): involved in, IBA
- lsrA (Autoinducer-2 ABC transporter ATP binding subunit): involved in, NAS PMID:15601708
- luxS (S-ribosylhomocysteine lyase): acts upstream of or within, IMP PMID:11514505 | involved in, IEA
- zwf (NADP(+)-dependent glucose-6-phosphate dehydrogenase): acts upstream of or within, IMP PMID:18310334
- tqsA (autoinducer 2 exporter): acts upstream of or within, IMP PMID:16385049 | involved in, IBA

Complexes and other annotated entities (1):
- Autoinducer-2 ABC transporter complex: involved in, NAS PMID:15601708

Identifier: GO:0009372
Synonyms: quorum sensing system
Parent terms: is a cell-cell signaling; is a detection of cell density
